# thick aortic valve

Organism: Mus musculus (genes given as human orthologs)
Source: Harmonizome dataset MPO Gene-Phenotype Associations
Set type: phenotype
Association: gene-phenotype associations from phenotyping studies of knockout mice
Measurement: association by various assays depending on phenotype

an increase in the ratio of the aortic valve wall thickness to the aortic wall thickness (Mammalian Phenotype Ontology, MP_0010594)

Genes (15):
- ACKR3 (atypical chemokine receptor 3)
- ADAM17 (ADAM metallopeptidase domain 17)
- ADAM19 (ADAM metallopeptidase domain 19)
- EFNA1 (ephrin A1)
- EFNB2 (ephrin B2)
- EGFR (epidermal growth factor receptor)
- FOXC1 (forkhead box C1)
- GATA4 (GATA binding protein 4)
- GJA1 (gap junction protein alpha 1)
- KLF3 (KLF transcription factor 3)
- NKX2-5 (NK2 homeobox 5)
- NTF3 (neurotrophin 3)
- PLCE1 (phospholipase C epsilon 1)
- SOS1 (SOS Ras/Rac guanine nucleotide exchange factor 1)
- TGFB2 (transforming growth factor beta 2)

Link: http://www.informatics.jax.org/searches/Phat.cgi?id=MP:0010594
